# 3-O-Methylquercetin

Organism: Homo sapiens
Source: DSigDB
Evidence: ChEMBL activity

Targets (6):
- GAA (alpha glucosidase): Potency 35481.3 nM
- RECQL (RecQ like helicase): Potency 17782.8 nM
- KDM4E (lysine demethylase 4E): Potency 19952.6 nM; Potency 14125.4 nM
- POLB (DNA polymerase beta): Potency 4466.8 nM
- BAZ2B (bromodomain adjacent to zinc finger domain 2B): Potency 35481.3 nM
- BLM (BLM RecQ like helicase): Potency 11220.2 nM
